microRNA set: cardiac muscle tissue morphogenesis (GO:0055008)
Species: Homo sapiens
Database: miEAA, GO Annotations indirect mature

microRNAs (188):
hsa-let-7c-3p, hsa-miR-1-3p, hsa-miR-101-3p, hsa-miR-106a-5p, hsa-miR-106b-3p, hsa-miR-106b-5p, hsa-miR-10b-5p, hsa-miR-1277-3p, hsa-miR-1277-5p, hsa-miR-129-5p, hsa-miR-139-3p, hsa-miR-139-5p, hsa-miR-142-3p, hsa-miR-142-5p, hsa-miR-144-3p, hsa-miR-146a-5p, hsa-miR-1538, hsa-miR-17-5p, hsa-miR-181a-5p, hsa-miR-1827, hsa-miR-183-5p, hsa-miR-1908-5p, hsa-miR-190a-3p, hsa-miR-200b-3p, hsa-miR-200c-3p,
hsa-miR-204-5p, hsa-miR-20a-5p, hsa-miR-20b-5p, hsa-miR-211-5p, hsa-miR-219b-3p, hsa-miR-23b-3p, hsa-miR-24-3p, hsa-miR-25-3p, hsa-miR-26a-5p, hsa-miR-26b-5p, hsa-miR-27b-3p, hsa-miR-296-5p, hsa-miR-299-5p, hsa-miR-29a-3p, hsa-miR-29b-1-5p, hsa-miR-29b-3p, hsa-miR-29c-3p, hsa-miR-302f, hsa-miR-30a-3p, hsa-miR-30a-5p, hsa-miR-30b-5p, hsa-miR-30c-5p, hsa-miR-30d-5p, hsa-miR-30e-5p, hsa-miR-3119,
hsa-miR-3126-5p, hsa-miR-3130-5p, hsa-miR-3145-5p, hsa-miR-3153, hsa-miR-3188, hsa-miR-32-5p, hsa-miR-3202, hsa-miR-324-5p, hsa-miR-326, hsa-miR-335-3p, hsa-miR-335-5p, hsa-miR-340-5p, hsa-miR-342-5p, hsa-miR-34a-5p, hsa-miR-34b-3p, hsa-miR-34c-5p, hsa-miR-3609, hsa-miR-3613-3p, hsa-miR-3622b-5p, hsa-miR-363-3p, hsa-miR-3663-5p, hsa-miR-367-3p, hsa-miR-369-3p, hsa-miR-375-3p, hsa-miR-378a-5p,
hsa-miR-3924, hsa-miR-3927-3p, hsa-miR-3942-5p, hsa-miR-410-3p, hsa-miR-423-3p, hsa-miR-4252, hsa-miR-4263, hsa-miR-4422, hsa-miR-4432, hsa-miR-4463, hsa-miR-448, hsa-miR-4482-5p, hsa-miR-4493, hsa-miR-449a, hsa-miR-450a-1-3p, hsa-miR-4510, hsa-miR-4527, hsa-miR-4533, hsa-miR-4537, hsa-miR-4651, hsa-miR-4664-5p, hsa-miR-4684-3p, hsa-miR-4703-5p, hsa-miR-4722-5p, hsa-miR-4728-3p,
hsa-miR-4745-3p, hsa-miR-4747-3p, hsa-miR-4747-5p, hsa-miR-4755-5p, hsa-miR-4764-3p, hsa-miR-4768-3p, hsa-miR-4793-5p, hsa-miR-4799-5p, hsa-miR-495-3p, hsa-miR-5006-3p, hsa-miR-500b-3p, hsa-miR-5011-5p, hsa-miR-505-3p, hsa-miR-5087, hsa-miR-5088-3p, hsa-miR-515-5p, hsa-miR-5196-3p, hsa-miR-5196-5p, hsa-miR-519d-3p, hsa-miR-519d-5p, hsa-miR-519e-5p, hsa-miR-526b-3p, hsa-miR-548ah-5p, hsa-miR-548g-3p, hsa-miR-555,
hsa-miR-5590-3p, hsa-miR-5682, hsa-miR-5688, hsa-miR-5694, hsa-miR-5695, hsa-miR-5700, hsa-miR-576-5p, hsa-miR-580-5p, hsa-miR-582-5p, hsa-miR-585-5p, hsa-miR-601, hsa-miR-6077, hsa-miR-6079, hsa-miR-608, hsa-miR-6126, hsa-miR-6127, hsa-miR-6129, hsa-miR-6130, hsa-miR-6133, hsa-miR-615-3p, hsa-miR-623, hsa-miR-627-3p, hsa-miR-6503-5p, hsa-miR-655-5p, hsa-miR-663a,
hsa-miR-665, hsa-miR-6733-5p, hsa-miR-6737-5p, hsa-miR-6739-5p, hsa-miR-6747-5p, hsa-miR-6753-3p, hsa-miR-6756-5p, hsa-miR-6761-3p, hsa-miR-6766-5p, hsa-miR-6787-5p, hsa-miR-6808-5p, hsa-miR-6812-5p, hsa-miR-6819-5p, hsa-miR-6820-5p, hsa-miR-6831-5p, hsa-miR-6834-5p, hsa-miR-6835-3p, hsa-miR-6838-3p, hsa-miR-6840-3p, hsa-miR-6871-3p, hsa-miR-6875-5p, hsa-miR-6881-5p, hsa-miR-6893-5p, hsa-miR-7-1-3p, hsa-miR-7-2-3p,
hsa-miR-7-5p, hsa-miR-7107-3p, hsa-miR-7155-5p, hsa-miR-876-3p, hsa-miR-9-5p, hsa-miR-92a-3p, hsa-miR-92b-3p, hsa-miR-93-5p, hsa-miR-935, hsa-miR-940, hsa-miR-943, hsa-miR-95-5p, hsa-miR-9500
